tRNA binding
Mus musculus, Gene Ontology annotations

Binding to a transfer RNA.

Identifier: GO:0000049
Parent terms: is a RNA binding
Child terms with annotated genes: methionyl-initiator methionine tRNA binding (1)
Aspect: molecular function
Evidence codes: IBA biological aspect of ancestor; IDA direct assay; IEA electronic annotation; ISO sequence orthology; ISS sequence or structural similarity; NAS non-traceable author statement

Genes annotated directly (26):
- Aars1 (alanyl-tRNA synthetase 1): enables, ISO; IEA
- Adat3 (adenosine deaminase, tRNA-specific 3): enables, IDA PMID:34057470
- Aimp1 (aminoacyl tRNA synthetase complex-interacting multifunctional protein 1): enables, IEA; ISS; ISO
- Ctu1 (cytosolic thiouridylase subunit 1): enables, IEA; ISS; IBA
- Eefsec (eukaryotic elongation factor, selenocysteine-tRNA-specific): enables, IDA PMID:10970870; IDA PMID:11265756; IDA (part of selenium compound metabolic process) PMID:11265756; IDA PMID:16508009; 1 more
- Eif2ak4 (eukaryotic translation initiation factor 2 alpha kinase 4): enables, IDA PMID:16601681
- Eif2s3x (eukaryotic translation initiation factor 2, subunit 3, structural gene X-linked): contributes to, IBA | enables, IEA
- Eif2s3y (eukaryotic translation initiation factor 2, subunit 3, structural gene Y-linked): contributes to, IBA | enables, IEA
- Elp5 (elongator acetyltransferase complex subunit 5): contributes to, IBA
- Fars2 (phenylalanine-tRNA synthetase 2, mitochondrial): enables, IEA; ISS; ISO
- Hsd17b10 (hydroxysteroid (17-beta) dehydrogenase 10): enables, ISS; ISO
- Ighmbp2 (immunoglobulin mu DNA binding protein 2): enables, ISS; ISO; ISO PMID:19299493
- Kars1 (lysyl-tRNA synthetase 1): enables, IBA; ISO; IEA
- Pstk (phosphoseryl-tRNA kinase): enables, IDA PMID:15317934; IBA
- Qtrt2 (queuine tRNA-ribosyltransferase accessory subunit 2): enables, ISO
- Rars1 (arginyl-tRNA synthetase 1): enables, ISO; IEA
- Rpl6 (ribosomal protein L6): enables, ISO
- Rps10 (ribosomal protein S10): enables, ISO; IEA
- Sepsecs (Sep (O-phosphoserine) tRNA:Sec (selenocysteine) tRNA synthase): enables, IDA PMID:16230358; IBA
- Slfn2 (schlafen 2): enables, IDA (part of tRNA stabilization) PMID:33986151
- Slfn8 (schlafen 8): enables, IBA; ISO
- Slfn9 (schlafen 9): enables, IBA; ISO
- Trmt10a (tRNA methyltransferase 10A): enables, ISS; IBA; ISO
- Trnau1ap (tRNA selenocysteine 1 associated protein 1): enables, IBA; ISO
- Xpo5 (exportin 5): enables, IDA PMID:12426392
- Xpot (exportin, tRNA (nuclear export receptor for tRNAs)): enables, IEA; IBA; ISO

Genes annotated directly: enables, IBA (7):
Elp1, Nemf, Sars1, Sars2, Trmt10b, Trmt9b, Yrdc

Genes annotated directly: enables, ISS; IEA; ISO (10):
- Alkbh1 (alkB homolog 1, histone H2A dioxygenase)
- Cars1 (cysteinyl-tRNA synthetase 1)
- Eif2a (eukaryotic translation initiation factor 2A)
- Gtpbp1 (GTP binding protein 1)
- Mrps27 (mitochondrial ribosomal protein S27)
- Mtres1 (mitochondrial transcription rescue factor 1)
- Mtrfr (mitochondrial translation release factor in rescue)
- Nsun6 (NOL1/NOP2/Sun domain family member 6)
- Pus1 (pseudouridine synthase 1)
- Wdr6 (WD repeat domain 6)

Genes annotated directly: enables, IEA; ISO (7):
- Eef1a1 (eukaryotic translation elongation factor 1 alpha 1)
- Ssb (small RNA binding exonuclease protection factor La)
- Yars2 (tyrosyl-tRNA synthetase 2 (mitochondrial))
- Rpusd4 (RNA pseudouridylate synthase domain containing 4)
- Gtsf1 (gametocyte specific factor 1)
- Eif5b (eukaryotic translation initiation factor 5B)
- Tert (telomerase reverse transcriptase)

Genes annotated directly: enables, ISS; IBA; IEA; ISO (6):
Alkbh8, Dalrd3, Ptcd1, Trmt10c, Trnt1, Tyw5

Genes annotated directly: enables, IEA (8):
Ctu2 Dus2 Ears2 Farsa Iars1 Iars2 Mettl1 Yars1

Complexes and other annotated entities (2):
- 28S mitochondrial small ribosomal subunit: enables, NAS PMID:27023846
- 40S cytosolic small ribosomal subunit: enables, NAS PMID:5289006
